actin polymerization-dependent cell motility
Bos taurus, Gene Ontology annotations

A process involved in the controlled movement of a bacterial cell powered by the continuous polymerization of actin at one pole of the cell.

Identifier: GO:0070358
Synonyms: cell motility by actin tail formation
Parent terms: is a cell motility
Aspect: biological process
Evidence codes: IEA electronic annotation

Genes annotated directly (2):
- EPS8 (EGFR pathway substrate 8, signaling adaptor): involved in, IEA
- NCKAP1L (NCK associated protein 1 like): involved in, IEA
